TG(20:0/20:4(8Z,11Z,14Z,17Z)/20:3(5Z,8Z,11Z))
Homo sapiens, Harmonizome dataset HMDB Metabolites of Enzymes

Link: http://www.hmdb.ca/metabolites/HMDB46135
Set type: metabolite
Association: protein-metabolite associations by manual literature curation
Measurement: association by literature curation

Genes (34):
- APOA1 (apolipoprotein A1)
- APOA4 (apolipoprotein A4)
- APOA5 (apolipoprotein A5)
- APOB (apolipoprotein B)
- APOC3 (apolipoprotein C3)
- APOE (apolipoprotein E)
- CD36 (CD36 molecule (CD36 blood group))
- CEL (carboxyl ester lipase)
- CES1 (carboxylesterase 1)
- CETP (cholesteryl ester transfer protein)
- CPT1A (carnitine palmitoyltransferase 1A)
- CPT1B (carnitine palmitoyltransferase 1B)
- CPT2 (carnitine palmitoyltransferase 2)
- DGAT1 (diacylglycerol O-acyltransferase 1)
- DGAT2 (diacylglycerol O-acyltransferase 2)
- LIPA (lipase A, lysosomal acid type)
- LIPC (lipase C, hepatic type)
- LIPE (lipase E, hormone sensitive type)
- LIPF (lipase F, gastric type)
- LIPG (lipase G, endothelial type)
- LPL (lipoprotein lipase)
- MGLL (monoglyceride lipase)
- MOGAT1 (monoacylglycerol O-acyltransferase 1)
- MOGAT2 (monoacylglycerol O-acyltransferase 2)
- MOGAT3 (monoacylglycerol O-acyltransferase 3)
- MTTP (microsomal triglyceride transfer protein)
- P4HB (prolyl 4-hydroxylase subunit beta)
- PLB1 (phospholipase B1)
- PNLIP (pancreatic lipase)
- PNLIPRP1 (pancreatic lipase related protein 1)
- PNLIPRP2 (pancreatic lipase related protein 2 (gene/pseudogene))
- PNPLA3 (patatin like domain 3, 1-acylglycerol-3-phosphate O-acyltransferase)
- PNPLA4 (patatin like domain 4, phospholipase and triacylglycerol lipase)
- SLC27A1 (solute carrier family 27 member 1)
